Set: glycolipid biosynthetic process
Species: Homo sapiens
Database: Harmonizome dataset GO Biological Process Annotations 2023
Description: The chemical reactions and pathways resulting in the formation of glycolipid, a class of 1,2-di-O-acylglycerols joined at oxygen 3 by a glycosidic linkage to a carbohydrate part (usually a mono-, di- or tri-saccharide). (Gene Ontology, GO_0009247)
Link: http://amigo.geneontology.org/amigo/term/GO_0009247
Set type: biological process
Association: gene-biological process associations from curated gene annotations
Measurement: association by literature curation

Genes (44):
A4GALT, B3GNT5, B4GALT6, CWH43, DPM1, DPM2, DPM3, FUT6, FUT9, GBGT1, LARGE1, MPPE1, PGAP2, PGAP3, PGAP4, PGF, PIGA, PIGB, PIGC, PIGG, PIGH, PIGL, PIGM, PIGN, PIGO,
PIGP, PIGQ, PIGV, PIGW, PIGY, PIGZ, SCCPDH, SLC30A5, ST3GAL2, ST3GAL4, ST3GAL5, ST3GAL6, ST6GALNAC5, ST8SIA1, ST8SIA3, ST8SIA5, ST8SIA6, TM9SF2, TP53INP2
